Organism: Homo sapiens
Source: KEA3, PTMsigDB library
Content: substrates from PTMsigDB

Substrates (19):
TP53 XRN2 RARA RARG CDK11B CDK6 SMAD1 CDK12 NR5A1 AR CDK2 POLR2A PCGF6 E2F1 CDK9 ESR1 MCM2 CDK4 CDK1

Kinase: CDK7 (cyclin dependent kinase 7)
